MP:0002812 spherocytosis
Mus musculus, Enrichr library MGI Mammalian Phenotype 2017

Set type: genes associated with a phenotype

Genes (13):
- Add2 (adducin 2)
- Ank1 (ankyrin 1, erythroid)
- Bnip3l (BCL2/adenovirus E1B interacting protein 3-like)
- Dmtn (dematin actin binding protein)
- Epb41 (erythrocyte membrane protein band 4.1)
- Epb42 (erythrocyte membrane protein band 4.2)
- Trf (transferrin)
- Hbb-b1 (hemoglobin, beta adult major chain)
- Prdx2 (peroxiredoxin 2)
- Slc20a1 (solute carrier family 20, member 1)
- Slc4a1 (solute carrier family 4 (anion exchanger), member 1)
- Sptb (spectrin beta, erythrocytic)
- Add1 (adducin 1)
